Organism: Homo sapiens
Source: Harmonizome dataset COMPARTMENTS Text-mining Protein Localization Evidence Scores
Set type: cellular component
Association: protein-cellular component associations from automated text-mining of biomedical literature
Measurement: association by text-mining

Genes (16):
- VDAC2 (voltage dependent anion channel 2)
- MTCH2 (mitochondrial carrier 2)
- BAX (BCL2 associated X, apoptosis regulator)
- L1CAM (L1 cell adhesion molecule)
- TOMM40 (translocase of outer mitochondrial membrane 40)
- CDC25C (cell division cycle 25C)
- HSPA5 (heat shock protein family A (Hsp70) member 5)
- ATR (ATR checkpoint kinase)
- CASP8 (caspase 8)
- IGFBP1 (insulin like growth factor binding protein 1)
- MET (MET proto-oncogene, receptor tyrosine kinase)
- TP53 (tumor protein p53)
- DIABLO (diablo IAP-binding mitochondrial protein)
- H2AX (H2A.X variant histone)
- TNFSF10 (TNF superfamily member 10)
- ATM (ATM serine/threonine kinase)

Gene set: bak complex
An oligomeric protein complex consisting of BAK, a member of the Bcl-2 family of anti- and proapoptotic regulators. (Gene Ontology, GO_0097145)
